microRNA set: glucose catabolic process to lactate via pyruvate (GO:0019661)
Species: Rattus norvegicus
Database: miEAA, GO Annotations indirect mature

microRNAs (6):
- rno-miR-30c-5p
- rno-miR-181a-5p
- rno-miR-30b-5p
- rno-miR-34a-5p
- rno-miR-30a-5p
- rno-miR-378a-3p
